Therapeutic Target Database, clinical trial target

Drugs by highest clinical status
Phase 2: AR9281 (inhibitor)
Phase 1: GSK2256294 (modulator)
Investigative: 13-n-Heptanamidotridec-8(Z)-enoic acid (inhibitor); N-(naphthalen-1-yl)benzo[d]isoxazol-3-amine (inhibitor); 1-adamantan-1-yl-3-(6-propyloxyhexyl)urea (inhibitor); N-adamantyl-N'-cyclohexylurea (inhibitor); 13-(N-Methyl-n-heptnamido)tridec-8(Z)-enoic acid (inhibitor); N-(3,3-Diphenyl-propyl)-isonicotinamide (inhibitor); 1-Adamantan-1-yl-3-(3-hydroxy-phenyl)-urea (inhibitor); 1-Cyclohexyl-3-(1-propionylpiperidin-4-yl)urea (inhibitor); 1-(4-(3-morpholinopropoxy)phenyl)-3-phenylurea (inhibitor); 9-(3-n-Pentylureido)non-4-ynoic acid (inhibitor); 13-(3-n-Pentylureido)tridec-8-ynoic acid (inhibitor); 1-(3-(3-morpholinopropoxy)phenyl)-3-phenylurea (inhibitor); N-benzyl-6-(3,3,3-trifluoropropoxy)nicotinamide (inhibitor); 13-(n-Pentylcarbamoyloxy)tridec-8(Z)-enoic acid (inhibitor); Methyl 14-(3-n-butylureido)tetradec-8(Z)-enoate (inhibitor); 1-Octyl-3-(1-propionylpiperidin-4-yl)urea (inhibitor); 1-Adamantan-1-yl-3-(4-methoxy-phenyl)-urea (inhibitor); 2-Cyclohexyl-N-phenethyl-acetamide (inhibitor); 14-(n-Hexylamino)-14-oxotetradec-8(Z)-enoic acid (inhibitor); 1-adamantan-1-yl-3-(3-hydroxypropyl)urea (inhibitor); 1-adamantan-1-yl-3-(4-pentyloxycylclohexyl)urea (inhibitor); Methyl 4-(3-cyclohexylureido)butanoate (inhibitor); Dodecanoic acid adamantan-1-ylamide (inhibitor); [4-(3-Adamantan-1-yl-ureido)-phenyl]-acetic acid (inhibitor); 1-(3-Chloro-phenyl)-3-(4-hydroxy-decyl)-urea (inhibitor); 13-n-Heptanamidotridec-5-ynoic acid (inhibitor); N-(3,3-Diphenyl-propyl)-2-pyridine-3-ylacetamide (inhibitor); 1-adamantan-1-yl-3-((R)-1-phenyl-ethyl)-urea (inhibitor); 13-(5-n-Pentylfuran-2-yl)tridec-8(Z)-enoic acid (inhibitor); N-Cyclohexyl-N'-(Propyl)Phenyl Urea (inhibitor); N-Cyclohexyl-2-phenyl-acetamide (inhibitor); 1-adamantan-1-yl-3-(4-pentyloxybutyl)urea (inhibitor); 13-(3-n-Pentylureido)tridec-8(E)-enoic acid (inhibitor); 13-(N-Isopropylheptanamido)tridec-8(Z)-enoic acid (inhibitor); 1-Adamantan-1-yl-3-(2-hydroxy-phenyl)-urea (inhibitor); N-(3,3-diphenyl-propyl)-nicotinamide (inhibitor); N-(3-Chloro-phenyl)-2-cyclohexyl-acetamide (inhibitor); Cis-1-adamantan-1-yl-3-(4-methoxycyclohexyl)urea (inhibitor); 1-Cyclohexyl-3-phenethyl-urea (inhibitor); 12-(3-n-Hexylureido)dodec-8(Z)-enoic acid (inhibitor); N-(4,4-Diphenyl-butyl)-nicotinamide (inhibitor); 4-(3-Adamantan-1-yl-ureido)-benzoic acid (inhibitor); 9-(3-n-Pentylureido)non-4(Z)-enoic acid (inhibitor); 2-Cyclohexyl-N-phenyl-acetamide (inhibitor); 1-Adamantan-1-yl-3-(2-methoxy-phenyl)-urea (inhibitor); 1-Cyclohexyl-3-(4-methoxy-phenyl)-urea (inhibitor); 1-adamantan-1-yl-3-piperidin-4-ylmethyl-urea (inhibitor); 6-{[(CYCLOHEXYLAMINO)CARBONYL]AMINO}HEXANOIC ACID (inhibitor); 1-adamantan-1-yl-3-[4-(4-fluorophenoxy)butyl]urea (inhibitor); 16-(3-Ethylureido)hexadec-11(Z)-enoic acid (inhibitor); 1-(3-Chloro-phenyl)-3-cyclohexyl-urea (inhibitor); 12-(3-n-Pentylureidooxy)dodec-8(Z)-enoic acid (inhibitor); 6-amino-N-(2,4-dichlorobenzyl)nicotinamide (inhibitor); N-[(CYCLOHEXYLAMINO)CARBONYL]GLYCINE (inhibitor); 4,4-Diphenyl-N-(pyridin-3-yl)-butyramide (inhibitor); N-(biphenyl-3-yl)benzo[d]isoxazol-3-amine (inhibitor); 1-Cyclohexyl-3-phenyl-urea (inhibitor); 13-(3-n-Pentylthioureido)tridec-8(Z)-enoic Acid (inhibitor); N-(3-Phenyl-propyl)-nicotinamide (inhibitor); 1-adamantan-1-yl-3-(1-butyl-piperidin-4-yl)-urea (inhibitor)
Investigative: N-Cyclohexyl-N'-Decylurea (inhibitor); 1-adamantan-1-yl-3-(1-benzyl-piperidin-4-yl)-urea (inhibitor); 1-Cycloheptyl-3-(1-propionylpiperidin-4-yl)urea (inhibitor); 1-adamantan-1-yl-3-(4-hydroxybutyl)urea (inhibitor); N-Cyclohexyl-N'-(4-Iodophenyl)Urea (inhibitor); N-[3,3-Bis-(4-fluorophenyl)-propyl]-benzamide (inhibitor); 1-(1-Propionylpiperidin-4-yl)-3-p-tolylurea (inhibitor); 1-adamantan-1-yl-3-(1-propyl-piperidin-4-yl)-urea (inhibitor); N-(biphenyl-4-yl)benzo[d]isoxazol-3-amine (inhibitor); 1-adamantan-1-yl-3-(2-hydroxyethyl)urea (inhibitor); 1-adamantan-1-yl-3-piperidin-4-yl-urea (inhibitor); Methyl 6-(3-cyclohexylureido)hexanoate (inhibitor); N-Cyclohexyl-4-phenyl-butyramide (inhibitor); N-[3,3-Bis-(4-fluorophenyl)-propyl]-nicotinamide (inhibitor); 2-Cyclohexyl-N-(4-methoxy-phenyl)-acetamide (inhibitor); 1-adamantan-1-yl-3-(5-butoxypentyl)urea (inhibitor); 1-(1-Propionylpiperidin-4-yl)-3-m-tolylurea (inhibitor); 6-amino-N-(3,3-diphenylpropyl)nicotinamide (inhibitor); 1-(1-Propionylpiperidin-4-yl)-3-o-tolylurea (inhibitor); 1-Adamantan-1-yl-3-(4-hydroxy-phenyl)-urea (inhibitor); Trans,trans-1,3-bis-(4-hydroxycyclohexyl)urea (inhibitor); 1-Phenyl-3-(1-propionylpiperidin-4-yl)urea (inhibitor); 3-(3-Adamantan-1-yl-ureido)-benzoic acid (inhibitor); N,N'-dicyclohexyl-urea (inhibitor); 12-(3-Adamantan-1-yl-ureido)-dodeca noic acid (inhibitor); N-Cyclohexyl-2-(4-methoxy-phenyl)-acetamide (inhibitor); 1-Adamantan-1-yl-3-(4-hydroxy-decyl)-urea (inhibitor); 4-(3-cyclohexylureido)butanoic acid (inhibitor); 13-(3-Pentyluredo)tridec-8(Z)-enoic acid (inhibitor); 1-(1-Adamantyl)-3-(1-propionylpiperidin-4-yl)urea (inhibitor); 2-Adamantan-1-yl-N-decyl-acetamide (inhibitor); 1-adamantan-1-yl-3-(5-hydroxypentyl)urea (inhibitor); 1-Adamantan-1-yl-3-(3-methoxy-phenyl)-urea (inhibitor); 1-adamantan-1-yl-3-(3-hexyloxypropyl)urea (inhibitor); EXRD-4605 (inhibitor); 13-(3-n-Pentylureido)tridec-5(Z)-enoic acid (inhibitor); Cis-1-adamantan-1-yl-3-(4-hydroxycyclohexyl)urea (inhibitor); 1,3-DIPHENYLUREA (inhibitor); 1-Adamantan-1-yl-3-decyl-urea (inhibitor); 1-adamantan-1-yl-3-(1-ethyl-piperidin-4-yl)-urea (inhibitor); 1-adamantan-1-yl-3-(2-heptyloxyethyl)urea (inhibitor); N-(naphthalen-2-yl)benzo[d]isoxazol-3-amine (inhibitor); 1-Adamantan-1-yl-3-phenyl-urea (inhibitor); 1-adamantan-1-yl-3-(6-hydroxyhexyl)urea (inhibitor)

Function: Bifunctional enzyme. The C-terminal domain has epoxide hydrolase activity and acts on epoxides (alkene oxides, oxiranes) and arene oxides. Plays a role in xenobiotic metabolism by degrading potentially toxic epoxides (By similarity). Also determines steady-state levels of physiological mediators. The N-terminal domain has lipid phosphatase activity, with the highest activity towards threo-9,10-phosphonooxy-hydroxy-octadecanoic acid, followed by erythro-9,10-phosphonooxy-hydroxy-octadecanoic acid, 12-phosphonooxy-octadec-9Z-enoic acid and 12-phosphonooxy-octadec-9E-enoic acid.
Class: Ether bond hydrolase
Synonyms: Bifunctional epoxide hydrolase 2
Gene: EPHX2
Target: Soluble epoxide hydrolase (EPHX2)
